ZFP57 (ZFP57 zinc finger protein)
Homo sapiens, ChEA3 tissue library, liver

Content: genes co-expressed with the factor in samples of this tissue

Co-expressed genes (300):
FTHL17 CT45A6 CT45A5 CT45A1 CT45A3 AC008268.2 MAGEA2B MAGEA2 CSAG1 MAGEA4 MAGEA12 MAGEA10 MAGEA3 FMR1NB MAGEA5P NOC2LP2 CT47A10 CT47A2 CT47A3 CT47A4 CT47A5 CT47A8 CT47A9 PRSS38 RP11-597K23.1
SSX3 MAGEA8 FKBP4P6 C5orf58 VGF CT47A1 MAGEA6 CSAG3 MAGEA11 CTD-2526L21.3 CTAG1A SUB1P3 MAGEA9B BRDT CTAG2 PAGE2B TSPY13P OR51Q1 OR4Q1P RP11-559N14.6 CSAG2 LVRN OR13Z3P NKX6-3 RP11-335M9.1
CCL26 CT45A10 GPAT2 RP11-467M13.3 TRIM60 ATP5F1AP1 RP11-339A11.1 RP11-347H15.5 UBE2SP1 GTSF1 ABHD17AP4 CT45A8 ACTBP8 OR51I2 AC006033.22 SPESP1 HMGN2P16 CTAG1B RP11-640N20.9 DSCR8 PCID2 RP11-463H24.1 SFTPC PAGE2 RFPL4B
CT47A11 CGRRF1 RP11-134G8.2 RHOXF2B RPSAP32 RHOXF2 TM4SF19 SPATA31C2 PNMA5 RP11-63K6.5 U82695.5 RARRES2P9 PPP2R5C SLC25A39P2 DMRTB1 CD7 LHCGR RP1-249H1.3 SSX1 LCNL1 ZNF80 PDCD1 VCPKMT CTA-714B7.4 SFTPA1
RP11-232L2.1 DDX43P3 MAGEA1 HMGN2P10 LL22NC03-30E12.10 CSAG4 C19orf84 NFU1P1 NOC2LP1 AC133141.1 RP4-738P11.4 DSCR4 FTL OR51I1 RP11-118D22.3 LAMP1 CD3D TUFMP1 IFITM8P SNRPD2 TRPM2 BTF3P5 PYY CLEC2L CTD-2311B13.10
A4GNT TCIRG1 FOXN3P1 SSX2 PIM2 IL4I1 RBBP4P4 TRPV2 KLRC2 CLDND1 KRT18P5 RPL41 CARMIL2 RP11-241I20.4 SIPA1 CT47A12 IGKV2OR22-4 AC007390.4 MAGEB2 L2HGDH CXCR6 GZMK SERF1AP1 FKBP4P7 SIRPG
DUSP2 HMGN2 IGHV1OR15-1 RP11-294C11.4 FOS AF277315.13 PPP1R15A RP11-452K12.6 HSPD1P18 IL15 RP11-366M4.17 TYROBP HMGN2P11 XAGE1A IGHVII-44-2 AKR1C3 AC008753.3 KLRC3 HNRNPCL1 PSMA6P4 HMGB1P44 RPL10L GJB7 ARHGAP9 TRBJ1-1
LDHAP3 RGS1 TRBJ1-3 RP11-1094M14.7 XAGE1B AC243945.1 KLRC1 PSMC6 TRBJ2-4 TMPRSS15 RUNX2 TRBJ1-4 TRBC2 NRBF2P2 CTB-88F18.2 IFNL1 RPLP2 KRT20 MAGEA9 ACAP1 CRH PWWP2AP1 PRAME GZMOP AC007163.1
DUSP1 CTD-2320J21.1 CLPSL2 CD3E ERCC1 ADGRE5 DNAJA1P3 RP11-465N4.2 AL590235.1 DEF6 OR1X5P FGD3 TRAJ48 TGFB1 UBASH3A AOAH OR51J1 RPL38P4 RP11-848P1.7 TRGJP2 TMEM247 BTBD6P1 CORO7 ALOX5AP RP4-738P11.3
TRBJ1-2 RPS3AP9 TRBJ1-6 SLC6A10P IFNL3P1 EOMES WBP1LP1 ARHGAP45 CTC-550B14.10 CXCR4 RP11-540B6.2 TMC6 PSTPIP1 CCL3 TSPY17P TRBVB HNRNPA1P65 RP11-167N4.4 TUBB8P7 RP11-492C2.1 RHOG GAGE12E CD69 FTLP19 AF111168.1
APOBEC3D RP11-118N24.2 TIGIT PDCL2 RP11-114H7.3 UBE2S MAGEB1 CARD17P CTC-339O9.2 IL27RA IKZF3 TSPY11P PAGE1 RP11-357J22.1 TOMM20P2 NDUFS5P2 RP11-136I14.3 CCDC88B CMC1 RP11-354B3.1 SSBP4 AGTRAP MYO18B CDK5R1 AC010412.1
AC022405.1 COCH PVRIG MYLIP FTLP2 SYK RPS21 RPL23AP75 KLRB1 TRBJ2-2P PIK3CD GRK2 SLAMF6 AC004824.1 AC004824.2 OR12D3 GPR68 TRBVA PIK3IP1 LSP1P3 TRAJ43 TRGV9 GAGE10 RASSF1 CT47A6
